interleukin-23-mediated signaling pathway
Sus scrofa, Gene Ontology annotations

The series of molecular signals initiated by interleukin-23 binding to its receptor on the surface of a target cell, and ending with the regulation of a downstream cellular process, e.g. transcription.

Identifier: GO:0038155
Synonyms: IL-23-mediated signaling pathway; interleukin-23-mediated signalling pathway
Parent terms: is a cytokine-mediated signaling pathway
Aspect: biological process
Evidence codes: IEA electronic annotation

Genes annotated directly: involved in, IEA (5):
- TYK2 (tyrosine kinase 2)
- IL23R (interleukin 23 receptor)
- IL12B (interleukin 12B)
- JAK2 (Janus kinase 2)
- IL23A (interleukin 23 subunit alpha)
